# limb-girdle muscular dystrophy

Organism: Rattus norvegicus
Source: Rat Genome Database disease ontology annotations
Evidence codes: ISO sequence orthology; ISS sequence or structural similarity

A muscular dystrophy that is characterized by weakening of the muscles of the hip and shoulders which comprise the limb girdle muscles.

Genes annotated directly (40):
- Capn3 (calpain 3): ISO from ClinVar PMID:25741868
- Myot (myotilin): ISO from CTD PMID:21336781; ISO from ClinVar PMID:25741868
- Neb (nebulin): ISO from ClinVar PMID:24033266
- Trappc11 (trafficking protein particle complex subunit 11): ISO from ClinVar PMID:23830518
- Vps13d (vacuolar protein sorting 13 homolog D): ISO from ClinVar PMID:25741868
- Asah1 (N-acylsphingosine amidohydrolase 1): ISO from ClinVar PMID:22703880
- Lama2 (laminin subunit alpha 2): ISO from ClinVar PMID:25741868
- Ryr1 (ryanodine receptor 1): ISO from ClinVar PMID:17033962
- Dnm2 (dynamin 2): ISO from ClinVar PMID:16227997
- Myh7 (myosin heavy chain 7): ISO from ClinVar PMID:20474083
- Pde1c (phosphodiesterase 1C): ISO from ClinVar PMID:25741868
- Usp9x (ubiquitin specific peptidase 9, X-linked): ISO from ClinVar PMID:24607389
- Cacna1s (calcium voltage-gated channel subunit alpha1 S): ISO from ClinVar PMID:10074484
- Atl1 (atlastin GTPase 1): ISO from ClinVar PMID:25741868
- Col6a3 (collagen type VI alpha 3 chain): ISO from ClinVar PMID:25741868
- Syne1 (spectrin repeat containing nuclear envelope protein 1): ISO from ClinVar PMID:25741868
- Sgcd (sarcoglycan, delta): severity, ISO PMID:10481911
- Msto1 (misato mitochondrial distribution and morphology regulator 1): ISO from ClinVar PMID:25741868
- Sgcg (sarcoglycan, gamma): ISS from MouseDO
- Fktn (fukutin): ISO from ClinVar PMID:25741868
- Col6a2 (collagen type VI alpha 2 chain): ISO from ClinVar PMID:15689448
- Lmna (lamin A/C): ISO from ClinVar; ISO from CTD PMID:10814726
- Cav3 (caveolin 3): ISO from CTD PMID:12847114
- Itga7 (integrin subunit alpha 7): ISO from ClinVar PMID:27854218
- Ano5 (anoctamin 5): ISO from ClinVar PMID:25741868
- Scn4a (sodium voltage-gated channel alpha subunit 4): ISO from ClinVar PMID:25741868
- Slc26a4 (solute carrier family 26 member 4): ISO from ClinVar PMID:10190331
- Scn11a (sodium voltage-gated channel alpha subunit 11): ISO from ClinVar PMID:25741868
- Dnmt1 (DNA methyltransferase 1): ISO from ClinVar PMID:17576681
- Dysf (dysferlin): ISO from ClinVar PMID:25741868
- Ttn (titin): ISO from ClinVar PMID:23396983
- Dnajb6 (DnaJ heat shock protein family (Hsp40) member B6): ISO from CTD PMID:22366786
- Des (desmin): ISO from CTD PMID:23687351; ISO from ClinVar PMID:25741868
- Flnc (filamin C): ISO from ClinVar PMID:28492532
- Polg (DNA polymerase gamma, catalytic subunit): ISO from ClinVar PMID:28492532
- Trpv4 (transient receptor potential cation channel, subfamily V, member 4): ISO from ClinVar PMID:25741868
- Fkrp (fukutin related protein): ISO from ClinVar PMID:11592034; ISO PMID:14523375
- Popdc1 (popeye domain cAMP effector 1): ISO from ClinVar PMID:25741868
- Pyroxd1 (pyridine nucleotide-disulphide oxidoreductase domain 1): ISO from ClinVar PMID:25741868
- Gmppb (GDP-mannose pyrophosphorylase B): ISO from ClinVar PMID:23768512

Further genes annotated to more specific terms (57):
- Anxa11 (annexin A11)
- Astn2 (astrotactin 2)
- Axin2 (axin 2)
- Chchd10 (coiled-coil-helix-coiled-coil-helix domain containing 10)
- Clasp1 (cytoplasmic linker associated protein 1)
- Crppa (CDP-L-ribitol pyrophosphorylase A)
- Dag1 (dystroglycan 1)
- Dpm3 (dolichyl-phosphate mannosyltransferase subunit 3, regulatory)
- Dsc2 (desmocollin 2)
- Dsp (desmoplakin)
- Egf (epidermal growth factor)
- Fars2 (phenylalanyl-tRNA synthetase 2, mitochondrial)
- Fbn2 (fibrillin 2)
- Flna (filamin A)
- Foxred1 (FAD-dependent oxidoreductase domain containing 1)
- Hmgcr (3-hydroxy-3-methylglutaryl-CoA reductase)
- Hnrnpa1 (heterogeneous nuclear ribonucleoprotein A1)
- Hnrnpa2b1 (heterogeneous nuclear ribonucleoprotein A2/B1)
- Hnrnpdl (heterogeneous nuclear ribonucleoprotein D-like)
- Inpp5k (inositol polyphosphate-5-phosphatase K)
- Jag2 (jagged canonical Notch ligand 2)
- L1cam (L1 cell adhesion molecule)
- Ldb3 (LIM domain binding 3)
- Lims2 (LIM zinc finger domain containing 2)
- Msh6 (mutS homolog 6)
- Mtap (methylthioadenosine phosphorylase)
- Ndufa9 (NADH:ubiquinone oxidoreductase subunit A9)
- Notch1 (notch receptor 1)
- Palld (palladin, cytoskeletal associated protein)
- Parp10 (poly (ADP-ribose) polymerase family, member 10)
- Plec (plectin)
- Poglut1 (protein O-glucosyltransferase 1)
- Pomgnt1 (protein O-linked mannose N-acetylglucosaminyltransferase 1 (beta 1,2-))
- Pomgnt2 (protein O-linked mannose N-acetylglucosaminyltransferase 2 (beta 1,4-))
- Pomk (protein-O-mannose kinase)
- Pomt1 (protein-O-mannosyltransferase 1)
- Pomt2 (protein-O-mannosyltransferase 2)
- Popdc3 (popeye domain cAMP effector 3)
- Sftpc (surfactant protein C)
- Sgca (sarcoglycan, alpha)
- Sgcb (sarcoglycan, beta)
- Slc35d1 (solute carrier family 35 member D1)
- Slc9a6 (solute carrier family 9 member A6)
- Snupn (snurportin 1)
- Srpk3 (SRSF protein kinase 3)
- Syne2 (spectrin repeat containing nuclear envelope protein 2)
- Tcap (titin-cap)
- Tmem43 (transmembrane protein 43)
- Tnf (tumor necrosis factor)
- Tnni3 (troponin I3, cardiac type)
- Tnpo3 (transportin 3)
- Tor1aip1 (torsin 1A interacting protein 1)
- Trim32 (tripartite motif-containing 32)
- Trip4 (thyroid hormone receptor interactor 4)
- Tspan1 (tetraspanin 1)
- Vcp (valosin-containing protein)
- Vdr (vitamin D receptor)

Identifier: DOID:11724
Synonyms: Erb's muscular dystrophy; Leyden-Mbius muscular dystrophy; limb-girdle muscular dystrophies; Limb-Girdle Syndrome; myopathic limb-girdle syndrome
Parent terms: is a muscular dystrophy
Child terms with annotated genes: inclusion body myopathy with Paget disease of bone and frontotemporal dementia (6); congenital muscular dystrophy with cataracts and intellectual disability (1); diaphyseal medullary stenosis with malignant fibrous histiocytoma (1); epidermolysis bullosa simplex with muscular dystrophy (2); autosomal dominant limb-girdle muscular dystrophy (10); autosomal recessive limb-girdle muscular dystrophy (56); Dysferlinopathy (1); Congenital Muscular Dystrophy, Davignon-Chauveau Type (1)
